Organism: Homo sapiens
Source: Alliance of Genome Resources disease annotations
Evidence codes: IAGP association of genotype and phenotype

Associated genes (1):
- ZNF292 (zinc finger protein 292): implicated, IAGP

Disease: autosomal dominant intellectual developmental disorder 64
An autosomal dominant intellectual developmental disorder characterized by mildly to severely impaired intellectual development (ID) with speech delays that has material basis in heterozygous mutation in the ZNF292 gene on chromosome 6q14.
Identifier: DOID:0061037
Synonyms: autosomal dominant mental retardation 64; MRD64
Parent terms: is a autosomal dominant intellectual developmental disorder
